Organism: Candida tropicalis MYA-3404
Source: Gene Ontology annotations
Aspect: biological process
Evidence codes: IEA electronic annotation

Genes annotated directly (2):
- CTRG_01287 (uncharacterized protein): acts upstream of or within, IEA
- CTRG_01523 (Golgi transport complex subunit): acts upstream of or within, IEA

GO term: intra-Golgi vesicle-mediated transport
The directed movement of substances within the Golgi, mediated by small transport vesicles. These either fuse with the cis-Golgi or with each other to form the membrane stacks known as the cis-Golgi reticulum (network).
Identifier: GO:0006891
Synonyms: intra-Golgi transport
Parent terms: is a Golgi vesicle transport
